Organism: Xenopus tropicalis
Source: Gene Ontology annotations
Aspect: biological process
Evidence codes: IBA biological aspect of ancestor; IEA electronic annotation; ISS sequence or structural similarity

Genes annotated directly (6):
- LOC101733674 (stAR-related lipid transfer protein 4-like): acts upstream of or within, IEA | involved in, IBA
- npc2 (Niemann-Pick disease, type C2): acts upstream of or within, IEA | involved in, IBA
- relch (RAB11 binding and LisH): acts upstream of or within, IEA; ISS | involved in, IBA
- star (steroidogenic acute regulatory protein): involved in, IBA
- stard4 (StAR related lipid transfer domain containing 4): acts upstream of or within, IEA | involved in, IBA
- tmem221 (transmembrane protein 221): involved in, IBA

Further genes annotated to more specific terms (1):
ldlr

GO term: intracellular cholesterol transport
The directed movement of cholesterol, cholest-5-en-3-beta-ol, within cells.
Identifier: GO:0032367
Parent terms: is a cholesterol transport; is a intracellular sterol transport
Child terms with annotated genes: receptor-mediated endocytosis involved in cholesterol transport (1)
